Disease: Cerulean cataract
Species: Homo sapiens
Database: Orphanet rare diseases and associated genes
Description: A type of hereditary congenital cataract, distinguished by bluish and white opacifications in the superficial layers of the fetal lens nucleus and adult lens nucleus, and characterized by reduced visual acuity in childhood, eventually necessitating extraction of the lens.
Identifier: ORPHA:98989
Parent terms: is a Early-onset partial cataract

Associated genes (4):
- MAF (MAF bZIP transcription factor): disease-causing germline mutation(s), PMID:16470690
- MIP (major intrinsic protein of lens fiber): disease-causing germline mutation(s), PMID:21850180
- CRYBB2 (crystallin beta B2): disease-causing germline mutation(s), PMID:9158139 PMID:19321936
- CRYGD (crystallin gamma D): disease-causing germline mutation(s), PMID:12676897
